# peroxisome biogenesis disorder 5B

Organism: Rattus norvegicus
Source: Rat Genome Database disease ontology annotations
Evidence codes: ISO sequence orthology

A peroxisomal biogenesis disorder that is characterized by the overlapping phenotypes of neonatal adrenoleukodystrophy and infantile Refsum disease and that has material basis in homozygous or compound heterozygous mutation in the PEX2 gene on chromosome 8q21.

Genes annotated directly (1):
- Pex2 (peroxisomal biogenesis factor 2): ISO from OMIM; ISO from ClinVar PMID:10528859

Identifier: DOID:0081434
Synonyms: PBD5B
Parent terms: is a autosomal recessive disease; is a peroxisomal biogenesis disorder
